Set: Secondary Malignant Neoplasm Of Bone Marrow
Species: Homo sapiens
Database: Harmonizome dataset DisGeNET Gene-Disease Associations
Link: https://www.disgenet.org/browser/0/1/0/C0346979
Set type: disease
Association: gene-disease associations curated from genetic association studies
Measurement: genetic association by data aggregation from genome-wide association and other genetic association studies

Genes (11):
CDH17, KRT19, PRAF2, ERBB2, KNG1, SMS, TAC1, MYCN, CXCL12, SMUG1, ABCB1
